Natural killer cell, Lymph
Homo sapiens, CellMarker 2.0

Cell Ontology: CL:0000623
Papers: Single-Cell Survey of Human Lymphatics Unveils Marked Endothelial Cell Heterogeneity and Mechanisms of Homing for Neutrophils. Immunity 2019 (PMID 31402260) | Expansion, persistence, and efficacy of donor memory-like NK cells infused for post-transplant relapse. The Journal of clinical investigation 2022 (PMID 35349491)
Tissue: Lymph
Condition: normal

Marker genes (6):
- CD2 (CD2 molecule): experiment (PMID 35349491)
- B3GAT1 (beta-1,3-glucuronyltransferase 1): reported as CD57; experiment (PMID 35349491)
- NKG7 (natural killer cell granule protein 7): experiment (PMID 31402260)
- TNFSF10 (TNF superfamily member 10): reported as TRAIL; experiment (PMID 35349491)
- HAVCR2 (hepatitis A virus cellular receptor 2): reported as TIM3; experiment (PMID 35349491)
- GEM (GTP binding protein overexpressed in skeletal muscle): reported as KIR; experiment (PMID 35349491)
